Organism: Homo sapiens
Source: Harmonizome dataset GeneRIF Biological Term Annotations
Set type: biological term
Association: gene-biological term associations from literature-supported statements describing functions of genes
Measurement: association by literature curation

Genes (7):
POU5F1, BCL2, NOS1, NANOG, BUB1B, TNFSF10, BIRC3

Gene set: nocodazole
A member of the class of benzimidazoles that is benzimidalole which is substituted at position 2 by a (methoxycarbonyl)amino group and at position 5 by a 2-thienoyl group. It is an antineoplastic agent that exerts its effect by depolymerising microtubules. (Chemical Entities of Biological Interest Ontology, CHEBI_34892)
